L-NIL
Homo sapiens, Probes & Drugs

Targets (6):
- CYP1A2 (cytochrome P450 family 1 subfamily A member 2): biochemical pActivity 4.4
- CYP3A4 (cytochrome P450 family 3 subfamily A member 4): biochemical pActivity 5.7
- NOS1 (nitric oxide synthase 1): biochemical pActivity 4.46; cellular pActivity 5.22
- NOS2 (nitric oxide synthase 2): biochemical pActivity 5.34; cellular pActivity 6.55
- NOS3 (nitric oxide synthase 3): biochemical pActivity 5.1; cellular pActivity 5.61
- TSHR (thyroid stimulating hormone receptor): biochemical pActivity 5.3
